positive regulation of Ras protein signal transduction (GO:0046579)
Mus musculus, miEAA, GO Annotations indirect mature

microRNAs (60):
- mmu-miR-30e-5p
- mmu-miR-30a-5p
- mmu-miR-34b-5p
- mmu-miR-362-5p
- mmu-miR-346-3p
- mmu-miR-384-5p
- mmu-miR-34a-3p
- mmu-miR-146b-5p
- mmu-miR-3108-5p
- mmu-miR-329-3p
- mmu-miR-3090-5p
- mmu-miR-181a-5p
- mmu-miR-200a-3p
- mmu-miR-741-3p
- mmu-miR-19b-3p
- mmu-miR-31-5p
- mmu-miR-380-3p
- mmu-miR-3095-5p
- mmu-miR-758-3p
- mmu-miR-9-5p
- mmu-miR-18a-5p
- mmu-miR-290a-5p
- mmu-miR-362-3p
- mmu-miR-30d-5p
- mmu-miR-301b-3p
- mmu-miR-30b-5p
- mmu-miR-146a-3p
- mmu-miR-15a-5p
- mmu-miR-26a-5p
- mmu-miR-3087-3p
- mmu-miR-297a-5p
- mmu-miR-1943-5p
- mmu-miR-3065-5p
- mmu-miR-1a-3p
- mmu-miR-34a-5p
- mmu-miR-17-5p
- mmu-miR-425-5p
- mmu-miR-324-3p
- mmu-miR-185-5p
- mmu-miR-34c-5p
- mmu-miR-340-5p
- mmu-miR-466i-3p
- mmu-miR-1927
- mmu-miR-3473a
- mmu-miR-29a-3p
- mmu-miR-146a-5p
- mmu-miR-133a-3p
- mmu-miR-24-3p
- mmu-miR-882
- mmu-miR-5101
- mmu-miR-494-3p
- mmu-miR-141-3p
- mmu-miR-29b-3p
- mmu-miR-30c-5p
- mmu-miR-292a-5p
- mmu-miR-208a-5p
- mmu-miR-129-5p
- mmu-miR-504-5p
- mmu-miR-20a-5p
- mmu-miR-139-5p
